Gene list: MYLK
Species: Homo sapiens
Database: Harmonizome dataset KEA Substrates of Kinases
Description: myosin light chain kinase. This gene, a muscle member of the immunoglobulin gene superfamily, encodes myosin light chain kinase which is a calcium/calmodulin dependent enzyme. This kinase phosphorylates myosin regulatory light chains to facilitate myosin interaction with actin filaments to produce contractile activity. This gene encodes both smooth muscle and nonmuscle isoforms. In addition, using a separate promoter in an intron in the 3' region, it encodes telokin, a small protein identical in sequence to the C-terminus of myosin light chain kinase, that is independently expressed in smooth muscle and functions to stabilize unphosphorylated myosin filaments. A pseudogene is located on the p arm of chromosome 3. Four transcript variants that produce four isoforms of the calcium/calmodulin dependent enzyme have been identified as well as two transcripts that produce two isoforms of telokin. Additional variants have been identified but lack full length transcripts. [provided by RefSeq, Jul 2008] (NCBI Entrez Gene Database, 4638)
Link: http://www.ncbi.nlm.nih.gov/gene/4638
Set type: kinase
Association: substrate-kinase associations from low-throughput or high-throughput phosphoproteomics data
Measurement: association by data aggregation

Genes (8):
PRKCA, CALM3, PAK1, PAK2, MYL12B, SVIL, MYL9, MYO18A
